# increased pre-B cell number

Organism: Mus musculus
Source: Mouse Genome Informatics, Mammalian Phenotype annotations of single-gene genotypes

greater number of progenitor cells that form the B cell component of the immune system

Genes whose perturbation gives this phenotype (29):
- Igkc (immunoglobulin kappa constant): Igkc<tm1Jkbv>/Igkc<tm1Jkbv> PMID:9687526
- Siglecg (sialic acid binding Ig-like lectin G): Siglecg<tm1Yliu>/Siglecg<tm1Yliu> PMID:17912374
- Vpreb1a (V-set pre-B cell surrogate light chain 1A): Vpreb1a<tm1Ilm>/Vpreb1a<tm1Ilm> PMID:16361315
- Son (Son DNA binding protein): Son<em1.1Bcgen>/Son<+> PMID:38290089
- Ikzf1 (IKAROS family zinc finger 1): Ikzf1<tm2.1Smale>/Ikzf1<tm2.1Smale> PMID:24013668
- Sh3bp2 (SH3-domain binding protein 2): Sh3bp2<tm1Geha>/Sh3bp2<tm1Geha> PMID:16809760
- Ptpn2 (protein tyrosine phosphatase, non-receptor type 2): Ptpn2<tm1Mtr>/Ptpn2<tm1Mtr> PMID:9271584
- Fes (Fes proto-oncogene, tyrosine kinase): Fes<tm2Pag>/Fes<tm2Pag> PMID:11909942
- Fshr (follicle stimulating hormone receptor): Fshr<tm1Saco>/Fshr<tm1Saco> PMID:11089565
- Cdh17 (cadherin 17): Cdh17<tm1Ohn>/Cdh17<tm1Ohn> PMID:15688343
- Igk-J (immunoglobulin kappa chain, joining region): Igk-J<tm1Cog>/Igk-J<tm1.1Cog> PMID:16682638
- Il2 (interleukin 2): Il2<tm1Hor>/Il2<tm1Hor> PMID:7517363
- Ssbp2 (single-stranded DNA binding protein 2): Ssbp2<tm1Lana>/Ssbp2<tm1Lana> PMID:20348955
- St6galnac2 (ST6 (alpha-N-acetyl-neuraminyl-2,3-beta-galactosyl-1,3)-N-acetylgalactosaminide alpha-2,6-sialyltransferase 2): St6galnac2<tm1.1Cfg>/St6galnac2<tm1.1Cfg> PMID:23118208
- Igh-J (immunoglobulin heavy chain, joining region): Igh-J<tm1.1Lave>/Igh-J<+> PMID:20018688; Igh-J<tm1.1Lave>/Igh-J<tm1.1Lave> PMID:20018688
- Cd79a (CD79A antigen (immunoglobulin-associated alpha)): Cd79a<tm1.1Rsky>/Cd79a<tm1.1Rsky> PMID:21841126
- Cd72 (CD72 antigen): Cd72<tm1Jrp>/Cd72<tm1Jrp> PMID:10549631
- Card11 (caspase recruitment domain family, member 11): Card11<em2Welu>/Card11<em2Welu> PMID:31784498
- Mtss1 (MTSS I-BAR domain containing 1): Mtss1<Gt(CSC156)Byg>/Mtss1<Gt(CSC156)Byg> PMID:22081072
- Ikzf3 (IKAROS family zinc finger 3): Ikzf3<tm1Kge>/Ikzf3<tm1Kge> PMID:9806640
- Bmf (BCL2 modifying factor): Bmf<tm1.1Ast>/Bmf<tm1.1Ast> PMID:18299399
- Bcl2 (B cell leukemia/lymphoma 2): Bcl2<tm2.1Lbox>/Bcl2<+> PMID:21606958; Bcl2<tm2.1Lbox>/Bcl2<tm2.1Lbox> PMID:21606958
- Esr2 (estrogen receptor 2 (beta)): Esr2<tm1Unc>/Esr2<tm1Unc> PMID:12740446
- Pnp (purine-nucleoside phosphorylase): Pnp<tm1Cmr>/Pnp<tm1Cmr> PMID:10859343
- Plcg2 (phospholipase C, gamma 2): Plcg2<tm1Jni>/Plcg2<tm1Jni> PMID:17030619
- Cd69 (CD69 antigen): Cd69<tm1Fsm>/Cd69<tm1Fsm> PMID:10733501
- Blnk (B cell linker): Blnk<tm1Pjln>/Blnk<tm1Pjln> PMID:10591180
- Nudcd3 (NudC domain containing 3): Nudcd3<em1(IMPC)Wtsi>/Nudcd3<em1(IMPC)Wtsi> PMID:38787962
- Nfkbia (nuclear factor of kappa light polypeptide gene enhancer in B cells inhibitor, alpha): Nfkbia<tm1.1Smiy>/Nfkbia<tm1.1Smiy> PMID:21333553

Identifier: MP:0003132
Synonyms: increased number of pre-B cells
Parent terms: is a abnormal pre-B cell morphology; is a increased B cell number
